# CPS1

Organism: Homo sapiens
Source: Harmonizome dataset Pathway Commons Protein-Protein Interactions
Set type: interacting protein
Association: protein-protein associations from low-throughput or high-throughput protein-protein interaction data
Measurement: association by data aggregation

carbamoyl-phosphate synthase 1, mitochondrial. The mitochondrial enzyme encoded by this gene catalyzes synthesis of carbamoyl phosphate from ammonia and bicarbonate. This reaction is the first committed step of the urea cycle, which is important in the removal of excess urea from cells. The encoded protein may also represent a core mitochondrial nucleoid protein. Three transcript variants encoding different isoforms have been found for this gene. The shortest isoform may not be localized to the mitochondrion. Mutations in this gene have been associated with carbamoyl phosphate synthetase deficiency, susceptibility to persistent pulmonary hypertension, and susceptibility to venoocclusive disease after bone marrow transplantation.[provided by RefSeq, May 2010] (NCBI Entrez Gene Database, 1373)

Genes (236):
AAR2, ABHD10, ACTA2, ACTB, ACTR3, AGO2, AHNAK, AIFM1, ALDOA, ALYREF, ANAPC1, ANAPC2, ANAPC4, ANAPC7, ANKRD18A, ANXA2, ANXA4, ANXA5, ANXA8, ANXA8L1, AP2A1, AP2M1, ARAF, ARF4, ASB1,
ATP5F1A, ATP5F1B, BSG, BTF3, C1QBP, CA2, CALM1, CALR, CAPZA2, CCNA2, CCNB1, CCNB2, CCNO, CCT5, CDC23, CDC25C, CDC27, CDK1, CDK17, CDK5, CDKN1B, CDKN1C, CFL1, CKS1B, CKS2,
CLU, CMBL, CORO1C, CPT1A, CRY1, CRY2, CTSD, DDX5, DYNC1H1, EEF1A1, EEF1B2, EFTUD2, EIF2S2, EIF4A1, EIF5A, ELAVL1, ENO1, ERO1A, ERP29, ESPL1, EZR, FAM110A, FAM110B, FBXO6, FH,
FKBP10, FOLR1, GANAB, GAPVD1, GDI2, GLB1, GNAI2, GNB1, GNB2, GNB4, GPI, H1-0, H2AX, H2BC5, H4C6, HEXA, HIBCH, HMGCS2, HNRNPA1, HNRNPA1L2, HNRNPA2B1, HNRNPAB, HNRNPC, HNRNPD, HNRNPDL,
HNRNPH3, HNRNPR, HNRNPU, HSD17B10, HSP90AA1, HSP90B1, HSPA1B, HSPA1L, HSPA9, HSPB1, HYOU1, IDE, ILF2, IQGAP1, KIF24, KRT17, KRT8, LDHB, LGALS3BP, LMNA, LRPPRC, LTV1, MAD1L1, MATR3, MCC,
MIF, MISP, MRPS26, MSI2, MSN, MYH13, MYH7, MYH9, MYL3, MYLK2, NACA, NACA4P, NAXE, NEXN, NME1, NME2P1, NONO, NSUN2, P3H1, P4HA2, P4HB, PABPC1, PALM2AKAP2, PARP1, PCBP1,
PCBP2, PDCD6, PDIA4, PDIA6, PDLIM7, PEF1, PER1, PER2, PFN1, PGK1, PHGDH, PKM, PKMYT1, PLOD1, POFUT1, PPIA, PPL, PPP1CA, PPP1R12A, PRDX3, PRDX4, PRDX6, PRKCSH, PRKDC, PRPF8,
PSMB3, PSMB4, PTGES2, RAB11B, RAD21, RAF1, RAN, RICTOR, RMDN1, RPLP2, RPN2, RPS10, RRP12, S100A4, SACK1H, SEC22B, SERPINB5, SFN, SKP1, SKP2, SLC25A6, SNRNP200, SNRNP40, SNX24, SOD2,
SPECC1, SPRR2A, SPRR2B, SPRR2E, SPTBN2, SSBP1, STOX2, SUMF2, SUMO2, SVIL, SYNCRIP, TAGLN2, TJP1, TKT, TMOD3, TOMM70, TOR1A, TOR1B, TRAP1, TRIM29, TSR1, TUBA1C, TUT1, TXNDC12, TXNDC5,
TYMP, UBC, VAT1, VPS13B, VPS35, WEE1, WNK4, YWHAB, YWHAE, YWHAQ, YWHAZ

Link: http://www.ncbi.nlm.nih.gov/gene/1373
